# canonical Wnt signaling pathway

Organism: Canis lupus familiaris
Source: Gene Ontology annotations
Aspect: biological process
Evidence codes: IBA biological aspect of ancestor; IEA electronic annotation; ISS sequence or structural similarity

A type of Wnt signaling pathway in which Wnt binding to its receptor on the surface of a target cell results in the by propagation of the molecular signals via beta-catenin, and end with a change in transcription of target genes. In this pathway, the activated receptor signals via downstream effectors that result in the inhibition of beta-catenin phosphorylation, thereby preventing degradation of beta-catenin. Stabilized beta-catenin can then accumulate and travel to the nucleus to trigger changes in transcription of target genes.

Genes annotated directly (2):
- CTNNB1 (catenin beta 1): involved in, IBA; IEA; ISS
- PYGO2 (pygopus family PHD finger 2): involved in, IBA

Genes annotated directly: involved in, IEA (28):
- GSK3B (glycogen synthase kinase 3 beta)
- RAB5A (RAB5A, member RAS oncogene family)
- NID1 (nidogen 1)
- FRAT1 (frequently rearranged in advanced T-cell lymphomas)
- EDNRB (endothelin receptor type B)
- BCL9L (BCL9 like)
- WNT9B (Wnt family member 9B)
- WNT3 (Wnt family member 3)
- EDNRA (endothelin receptor type A)
- RECK (reversion inducing cysteine rich protein with kazal motifs)
- CAV1 (caveolin 1)
- LRP6 (LDL receptor related protein 6)
- WNT10B (Wnt family member 10B)
- SIAH2 (siah E3 ubiquitin protein ligase 2)
- EDN1 (endothelin 1)
- DVL3 (dishevelled segment polarity protein 3)
- SNAI1 (snail family transcriptional repressor 1)
- EP300 (E1A binding protein p300)
- FZD2 (frizzled class receptor 2)
- BCL9 (BCL9 transcription coactivator)
- WNT7B (Wnt family member 7B)
- ADGRA2 (adhesion G protein-coupled receptor A2)
- WNT4 (Wnt family member 4)
- EGF (epidermal growth factor)
- NID2 (nidogen 2)
- AXIN2 (axin 2)
- GATA3 (GATA binding protein 3)
- LRP5 (LDL receptor related protein 5)

Genes annotated directly: involved in, IBA; IEA (36):
DIXDC1, DVL1, DVL2, FRZB, FZD1, FZD10, FZD3, FZD4, FZD5, FZD6, FZD7, FZD8, FZD9, LEF1, PYGO1, SFRP1, SFRP2, SFRP4, SFRP5, TCF7, TCF7L1, TCF7L2, WNT1, WNT10A, WNT11,
WNT16, WNT2, WNT2B, WNT3A, WNT5A, WNT5B, WNT6, WNT7A, WNT8A, WNT8B, WNT9A

Further genes annotated to more specific terms (1):
- SMAD7 (SMAD family member 7)

Identifier: GO:0060070
Synonyms: canonical Wnt receptor signaling pathway; canonical Wnt-activated signaling pathway; Wnt receptor signaling pathway through beta-catenin; Wnt receptor signaling pathway via beta-catenin; Wnt receptor signalling pathway through beta-catenin
Parent terms: is a Wnt signaling pathway
Child terms with annotated genes: beta-catenin destruction complex disassembly (1)
